Gene list: k562
Species: Homo sapiens
Database: Harmonizome dataset GeneRIF Biological Term Annotations
Description: Human chronic myeloid leukemia in blast crisis established from the pleural effusion of a 53-year-old woman with chronic myeloid leukemia (CML) in blast crisis in 1970; cells can be used as highly sensitive targets in in-vitro natural killer assays; cells produce hemoglobin; cells carry the Philadelphia chromosome with a b3-a2 fusion gene. (Experimental Factor Ontology, EFO_0002067)
Set type: biological term
Association: gene-biological term associations from literature-supported statements describing functions of genes
Measurement: association by literature curation

Genes (223):
ABCB1 ABCB6 ABCC1 ABCC10 ABCG2 ABL1 ACBD3 ACKR1 ADIPOR1 ADRB2 AKAP1 AKT1 ALDOA ALOX15 APEX1 AQP1 ARL6IP5 BASP1 BATF2 BAX BCL2 BCL2L1 BCL6 BCR BIRC5
BMI1 C5 C5AR1 C9 CASP3 CCNA2 CCND1 CCND2 CD46 CD55 CD59 CD81 CD9 CDCP1 CDKN1A CDKN1B CDKN2A CDKN2B CDKN2C CEBPA CFLAR CIAPIN1 CLCN3 CREB1 CRKL
CTNNB1 CTSD CXCL8 DIABLO EBAG9 EGR1 EIF2AK2 EIF5A EPOR EXOSC5 F8 FAS FASLG FGF2 FLI1 FLT1 FN1 FOSB FTMT G0S2 GAB2 GATA2 GATA3 GFI1B GYPA
H2AX H4C16 HBG1 HDAC1 HDAC2 HHEX HIF1A HMGB1 HMOX1 HNRNPK HSF1 HSF2 HSPA1A HSPA4 ICAM1 ID4 IER3IP1 IFNA1 IFNG IGF1 IGF1R IGF2 IGF2BP1 IGF2R INHBA
INPP5D INPPL1 ITGA5 ITGB1 JAK2 JUN KCNH2 KIR2DL1 KIR3DL1 KIT KITLG KLF13 KLF2 KLF5 KLF8 KLRK1 LAIR1 LAIR2 LEF1 LITAF LMO2 MACROD1 MAP2K6 MAPK1 MAPK11
MAPK14 MAPK3 MAPK8 MCL1 MIR150 MIR17 MIR19B1 MIR21 MIR210 MIR223 MIR34A MIR633 MIR663A MMP2 MMP9 MYB MYC NAMPT NEU3 NFE2L2 NFKB1 NQO1 PBX2 PDCD5 PDE4A
PEBP1 PER2 PHLPP1 PI4KA PIK3CA PIP4K2A PLCB1 POU5F1 PRKACA PRKCA PRKDC PTEN PTGFRN PTGS2 PTK2 PTPN6 PTPRA RELA RELN RPS27A RUNX3 SATB1 SEPTIN7 SEPTIN9 SH2D1B
SIRT1 SKI SLC11A2 SLC22A1 SLC4A1 SLC9A1 SOCS3 SP1 SPAG9 SPARC SPI1 SPN SRC SRI ST8SIA1 STAT3 STAT5A STAT5B STMN1 STUB1 TERT TF TFR2 TFRC TK1
TLR9 TLX1 TMED5 TNF TNFRSF1B TNFSF10 TP53 TP73 VDAC2 VEGFA WASF1 WT1 WWOX XAF1 XIAP YBX1 YWHAB YWHAE YWHAG YWHAQ YWHAZ YY1 ZNF266
